Organism: Homo sapiens
Source: Harmonizome dataset Reactome Pathways 2014
Set type: pathway

Genes (9):
S1PR4 S1PR5 LPAR5 LPAR1 LPAR3 LPAR2 S1PR1 S1PR2 S1PR3

Gene list: Lysosphingolipid and LPA receptors
Link: http://www.reactome.org/PathwayBrowser/#/R-HSA-419408
